# alanine-tRNA ligase activity

Organism: Pseudomonas aeruginosa PAO1
Source: Gene Ontology annotations
Aspect: molecular function
Evidence codes: IBA biological aspect of ancestor; IEA electronic annotation

Catalysis of the reaction: ATP + L-alanine + tRNA(Ala) = AMP + diphosphate + L-alanyl-tRNA(Ala).

Genes annotated directly (2):
- PA2106 (hypothetical protein): enables, IEA
- alaS (alanine--tRNA ligase): enables, IEA; IBA

Identifier: GO:0004813
Synonyms: alanyl-tRNA synthetase activity
Parent terms: is a aminoacyl-tRNA ligase activity
